microRNA set: positive regulation of epithelial cell proliferation
Species: Homo sapiens
Database: miEAA, miRPathDB GO Biological process mature

microRNAs (52):
hsa-let-7c-5p, hsa-miR-1-5p, hsa-miR-101-3p, hsa-miR-124-3p, hsa-miR-125a-5p, hsa-miR-125b-5p, hsa-miR-126-3p, hsa-miR-128-3p, hsa-miR-133b, hsa-miR-135a-5p, hsa-miR-138-5p, hsa-miR-139-5p, hsa-miR-140-5p, hsa-miR-144-3p, hsa-miR-145-5p, hsa-miR-146a-5p, hsa-miR-148b-3p, hsa-miR-152-3p, hsa-miR-153-3p, hsa-miR-155-5p, hsa-miR-181a-5p, hsa-miR-185-5p, hsa-miR-18a-5p, hsa-miR-193a-3p, hsa-miR-199a-3p,
hsa-miR-199a-5p, hsa-miR-200a-3p, hsa-miR-200b-3p, hsa-miR-200c-3p, hsa-miR-205-5p, hsa-miR-206, hsa-miR-21-5p, hsa-miR-214-3p, hsa-miR-218-5p, hsa-miR-22-3p, hsa-miR-223-3p, hsa-miR-27a-3p, hsa-miR-296-5p, hsa-miR-29a-3p, hsa-miR-29b-3p, hsa-miR-326, hsa-miR-34a-3p, hsa-miR-34a-5p, hsa-miR-376c-3p, hsa-miR-422a, hsa-miR-429, hsa-miR-451a, hsa-miR-495-3p, hsa-miR-543, hsa-miR-625-3p,
hsa-miR-744-5p, hsa-miR-892b
